Organism: Saccharomyces cerevisiae S288C
Source: Gene Ontology annotations
Aspect: molecular function
Evidence codes: IBA biological aspect of ancestor; IDA direct assay; IEA electronic annotation; IGI genetic interaction; ISS sequence or structural similarity; RCA reviewed computational analysis

Genes annotated directly (2):
- LEU4: enables, IDA PMID:25841022; IDA PMID:3275644; IEA; IBA; 2 more
- LEU9: enables, IGI with LEU4 PMID:10790691; IDA PMID:11158296; IDA PMID:25841022; IEA; 4 more

GO term: 2-isopropylmalate synthase activity
Catalysis of the reaction: 3-methyl-2-oxobutanoate + acetyl-CoA + H2O = (2S)-2-isopropylmalate + CoA + H+.
Identifier: GO:0003852
Parent terms: is a acyltransferase activity, acyl groups converted into alkyl on transfer
